Organism: Saccharomyces cerevisiae S288C
Source: Gene Ontology annotations
Aspect: molecular function
Evidence codes: EXP inferred from experiment; IBA biological aspect of ancestor; IDA direct assay; IEA electronic annotation; IGI genetic interaction; IMP mutant phenotype; RCA reviewed computational analysis

Genes annotated directly (2):
- CKI1: enables, IGI with EKI1 PMID:10329685; IMP PMID:10329685; EXP PMID:2536698; IBA; 1 more
- EKI1: enables, IDA PMID:10329685; IGI with CKI1 PMID:10329685; IMP PMID:10329685; IEA; 3 more

GO term: ethanolamine kinase activity
Catalysis of the reaction: ATP + ethanolamine = ADP + 2 H+ + phosphoethanolamine.
Identifier: GO:0004305
Parent terms: is a kinase activity; is a phosphotransferase activity, alcohol group as acceptor
